Organism: Homo sapiens
Source: Enrichr library Virus-Host PPI P-HIPSTer 2020
Set type: human proteins that interact, or are predicted to interact, with a virus or viral protein
Resource: http://phipster.org/

Genes (341):
GPANK1, ABTB2, INVS, ACBD6, ANKRD20A5P, ANKZF1, PSMD10, KANK1, ANKRD19P, CAMTA2, ANKRD11, NFKB1, PPP1R16B, TUBB2B, TRIM28, CASP5, ACAP3, ASB5, TERF1, ANKK1, ASB2, TARS1, FEM1B, ANKRD20A1, APP,
EZR, ASB8, ANKRD46, RAI14, TUBB4A, ANKLE1, CASP3, GRK5, ABTB1, KANK4, UBC, RPS3, POTEB, ERBB2, ANKRD20A8P, FEM1C, NFKBIZ, ASB4, LRRK2, ANKRD36C, CLK2, EGFR, MYO16, ANKRD37, NLK,
BCOR, ANKS1A, HIPK2, CASKIN2, DZANK1, ANKRD20A2P, PRKAA1, AGAP1, ANKRD2, MAP3K19, MAPK1, AGAP4, FANK1, ANKRD34B, MAP3K10, TUBA1C, PPP1CA, CASP9, ANKRD55, TUBB4B, DAPK1, ANKAR, SOWAHD, ANKDD1A, ARAP1,
BAG3, GABPB1, BCL3, ANKRD9, AGAP7P, IBTK, PRKCI, ANKRD17, ANKMY1, NFKB2, GABPB2, ANKRD36B, PPP1R16A, ANKRD63, Q5SRD3, STK24, PPP1R12A, BRCA1, CASP10, MELK, ANKRD26, HECTD1, PPP1R13B, TANC1, TRPC1,
TEX14, ASB6, TNKS, EHMT2, POTEC, ELK3, CLK4, CSNK1A1, SLF1, ETV5, ERBB3, CDK1, GRK1, CHUK, TUBA1A, TUBB2A, ASB9, ACAP1, ASB14, PPP1R12C, MAPK3, ANKS3, PSMD4, ASB13, AURKA,
ANKS4B, TNKS2, PRICKLE1, ANKRD33, ASB18, POTEI, ANKRA2, RPS6KC1, STAT1, CASP7, ANKDD1B, ANKRD30B, BARD1, ANKS6, POTEF, ANKRD24, POTEG, MAPK7, CDK9, ASB3, RB1, KIDINS220, ANKRD18A, ANKRD31, ANKRD61,
A8MQB9, GSK3B, NFKBID, ANKRD16, ANKMY2, RNASEL, NUDT12, POTEH, SOWAHC, ANKRD7, ASB1, HACE1, PAK1, TUBB, YWHAH, CDKN2B, ANKRD13C, MIB1, ANKRD13A, DGKZ, ANKFN1, MIB2, CASP8, ANKRD10, EP300,
SF3A1, ESPN, TUBB6, BCORL1, TAP2, NOTCH4, PRKACA, GIT2, ANKRD26P1, POTEA, EHMT1, RIPK4, PPP1R12B, ANKRD23, CDKN2C, ANKRD52, OSTF1, CDKN2A, DGKI, NOTCH2, ANKRD50, ANKRD20A4P, CDKN2D, ASPG, MAPK14,
CDK6, ASB10, ANKRD42, MTPN, NFKBIB, ACAP2, ADAP1, YWHAG, PPP1CB, ANKRD20A3P, PRKCA, TRANK1, NOTCH1, RBPJ, CDK4, ANK3, CDK2, NFKBIA, CLK1, PAK4, OSBPL1A, CLPB, MAPK12, FEM1A, ANKRD44,
ABTB3, SNCAIP, PSMC1, ESPNL, YWHAE, ANKRD18B, STAT3, SQSTM1, ANKRD34A, CSNK2A1, ASB12, ASZ1, RELA, ANKRD33B, AGAP2, FN1, DYRK2, CASKIN1, TP53, CASP2, ANKRD54, YWHAB, ASB11, YWHAZ, ANKRD39,
SRC, CLIP4, ANKRD65, ANKRD49, POTEE, MAPK8, PPP1CC, ANKRD28, STK25, PLK2, CTTNBP2, ANKRD29, ASB7, ASB16, ANKEF1, PRKG1, PLA2G6, ANKRD13B, MAP2K5, ANKRD1, ANK2, USH1G, TNNI3K, OXSR1, YWHAQ,
AGAP3, TRPC5, SHANK3, ASAP3, ANKRD62, CLIP3, KANK3, ANKRD34C, A8MYG8, TONSL, CASP4, CDKL3, ANKS1B, ANKFY1, ANKIB1, ANKRD30BL, UBD, ERBB4, TRPC4, ZDHHC17, ANKRD60, PAK2, ANKRD53, TRPA1, ANKRD36,
KANK2, TUBB8, ZDHHC13, POTED, LRRK1, PRICKLE2, ANKRD22, PDPK2P, ANKRD30A, ANKHD1, GAK, Q5T2P9, ANKRD35, MAP3K11, PPP2CA, CAMTA1, ARHGEF28, ANKRD27, ANKRD40, ATM, POTEM, PPP1R27, ANK1, ANKRD6, POTEJ,
SUMO2, POTEB2, AGAP5, ILK, UACA, PLK1, ANKRD66, PDPK1, SHANK1, ANKLE2, NRARP, ETS2, TANC2, ASB15, GRB2, CDKL2

Gene set: Cowpox virus CPXV017 protein (gene: CPXV017 CDS)
